Organism: Homo sapiens
Source: ChEA3, ARCHS4 co-expression library
Content: the 300 genes whose expression follows the factor's most closely across public RNA-seq samples

Co-expressed genes (300):
BRD4, OR1S1, CECR2, IGF2BP1, ACVR2B, TRIM71, SEMA6A, JARID2, ESF1, SMARCC1, CHD7, QSER1, BPTF, SALL2, PSIP1, LIN28A, AUTS2, SOX2, SFPQ, GJC1, ZIC5, LRRN1, NASP, IGF2BP3, MDN1,
ZNF532, CBX5, SDF4, TERF1, MEX3A, L1TD1, TET1, HELLS, KMT2A, VRTN, PRRC2C, USP44, DPPA4, MAP6, TNRC6B, NUCB1, KLHL23, RHOC, SEPHS1, PHC1, KIAA1958, RAB1B, NLGN4X, SALL4, VANGL2,
BNIP3P30, JADE1, MSI2, FZD3, IL17RD, ABI2, ZNF608, RCOR2, VASH2, SETD5, HDAC2, PHIP, ZFP42, SLC16A1, KIAA1328, YLPM1, ANXA11, DNMT3B, ZNF618, ZNF850, TAGLN2, NANOG, LIN28B, NR6A1, RAB5C,
ZIC2, KNOP1, ELOVL1, ZNF462, TSPO, UBN2, ABHD12B, MYL12A, SINHCAF, MYDGF, BCAP31, ALMS1, ZNF121, ARID3B, DNMT3A, MYH10, PPIB, ZNF738, RIF1, LARP7, RNH1, POLR3G, HNRNPA1, S100A11, NLN,
CLTB, TCF7L1, KDM5B, MSH6, ZNF445, LRP10, RPAP2, P4HB, GREB1L, STRBP, ARID1A, NUCKS1, GNB2, AFDN, CAPZB, OAZ1, SALL1, SOX1, WDR1, PGM5P2, NSD1, TSSC2, TICRR, CELF1, ADGRL2,
TMED9, RBM12B, CRIPTO, HHLA1, RER1, PFN1, NAPA, SLC7A3, PAICS, PLP2, MVP, DAP, TMBIM1, PBX1, ARID1B, AASS, PRR14L, ATXN3, ATP6V0E1, CACHD1, POGZ, MYEF2, EP300, ARPC1B, RND2,
COPE, CHEK1, C13orf42, ADD2, ZBTB37, ARPC4, CBX1, BRWD3, ENAH, WNK3, N4BP2, TRIM24, CD59, CCDC88A, TFDP2, ATAD5, PRKDC, RNFT2, RRAS, FNBP1L, CDC25A, INTU, GUK1, POU5F1B, GSTO1,
TRIM33, GATAD2B, FUBP1, RBPMS2, DRAP1, PHF21B, TUT4, GTF2IP1, ZNF431, U2SURP, ZFHX4, SURF4, TNFRSF1A, ARL6IP4, PODXL, ANKRD17, TAOK1, USP9X, CAPN2, IGDCC3, FKBP1A, HMGB3, LRP6, TCERG1, CCDC14,
IREB2, ADGRV1, ZNF281, GINS1, ACACA, LMAN2, MGAT4B, MGA, SALL3, BCL9, ZNF8, GDF11, FLVCR1, CBX2, FSIP2, ARF1, UBR5, MCM8, SDK2, ITM2B, MSH2, TWF2, MAGI1, EMP3, CD151,
KIAA1549, CTSA, ANOS1, STOX2, SLC35E3, TRAM1, CLIC1, FBXW5, GPC2, CFL1, IPO5, DDX6, KMT2C, BEND3, HAUS6, PLEKHG4B, GLI2, BAZ2B, RSF1, RBM25, S100A10, ADAMTSL3, GPX4, SHPRH, SEC61A1,
FIGN, ANKRD18CP, ZNF519, SFT2D2, BMPR1A, APELA, XPO1, ANXA5, PRPF40A, NUFIP2, PIK3C2A, BBIP1, SMC3, NIBAN2, ARL10, MGAT1, LGALS1, FZD7, PHF6, GPC4, TMSB15A, CIB1, HEXB, CNMD, TAX1BP3,
FBN3, GRN, HLA-A, HNRNPU, CD63, NHLRC2, DRAXIN, LUC7L, HIP1, USP49, ZIC3, SQSTM1, ANXA6, TPR, PAXBP1, TMEM109, MIPOL1, ADGRL3, ZSCAN10, CORO1B, ARHGDIA, CA14, TUBB2B, GULP1, HIC2

Transcription factor: POU2F1 (POU class 2 homeobox 1)
